Organism: Homo sapiens
Source: Gene Ontology annotations
Aspect: molecular function
Evidence codes: IDA direct assay; IEA electronic annotation; TAS traceable author statement

Genes annotated directly (8):
- GFRA2 (GDNF family receptor alpha 2): enables, IDA PMID:29414779
- MDK (midkine): enables, IDA PMID:12084985
- FURIN (furin, paired basic amino acid cleaving enzyme): enables, IDA PMID:34699015
- DMBT1 (deleted in malignant brain tumors 1): enables, IDA PMID:19189310
- APP (amyloid beta precursor protein): enables, TAS PMID:21289173
- PPIA (peptidylprolyl isomerase A): enables, IDA PMID:11943775
- NRTN (neurturin): enables, IDA PMID:29414779
- TNFRSF11B (TNF receptor superfamily member 11b): enables, IEA

GO term: heparan sulfate binding
Binding to heparan sulfate.
Identifier: GO:1904399
Parent terms: is a glycosaminoglycan binding; is a carboxylic acid binding; is a sulfur compound binding
